Kinase: RIOK3 (RIO kinase 3)
Species: Homo sapiens
Database: KEA3, PhosphoSitePlus 2021 library
Content: substrates from PhosphoSitePlus

Substrates (1):
- IFIH1 (interferon induced with helicase C domain 1)
